Organism: Homo sapiens
Source: GeneSigDB
Tissue: Stem Cell
Study organism: Human
Platform: affy_U133Plus2
Source paper: PMID 16210406, tableS41

Genes (28):
- TNFRSF21 (TNF receptor superfamily member 21)
- ATP9A (ATPase phospholipid transporting 9A)
- PON2 (paraoxonase 2)
- PTPRD (protein tyrosine phosphatase receptor type D)
- FSTL1 (follistatin like 1)
- TRO (trophinin)
- AREG (amphiregulin)
- ADAM28 (ADAM metallopeptidase domain 28)
- CRHBP (corticotropin releasing hormone binding protein)
- IGFBP7 (insulin like growth factor binding protein 7)
- EMP1 (epithelial membrane protein 1)
- ERG28 (ergosterol biosynthesis 28 homolog)
- DST (dystonin)
- MMP28 (matrix metallopeptidase 28)
- LAPTM4B (lysosomal protein transmembrane 4 beta)
- CYYR1 (cysteine and tyrosine rich 1)
- SELENOP (selenoprotein P)
- DSG2 (desmoglein 2)
- ITGA9 (integrin subunit alpha 9)
- ALCAM (activated leukocyte cell adhesion molecule)
- ADGRA3 (adhesion G protein-coupled receptor A3)
- LRP6 (LDL receptor related protein 6)
- TM7SF3 (transmembrane 7 superfamily member 3)
- SV2A (synaptic vesicle glycoprotein 2A)
- SLC16A14 (solute carrier family 16 member 14)
- PILRB (paired immunoglobin like type 2 receptor beta)
- TM6SF1 (transmembrane 6 superfamily member 1)
- FLT3 (fms related receptor tyrosine kinase 3)

Signature: StemCell_Jaatinen06_32genes
Supplementary Table 4. Genes encoding putative membrane proteins in CD133+ cells.
